microRNA set: CST5
Species: Homo sapiens
Database: miEAA, miRTarBase mature

microRNAs (1):
hsa-miR-181a-5p
